H3K4me3 cerebellum mm9
Mus musculus, Enrichr library ENCODE Histone Modifications 2015

Set type: genes marked by a histone modification in a cell type, from ChIP-seq
Resource: http://genome.ucsc.edu/ENCODE/downloads.html

Genes (1999):
0610030E20Rik, 1110038B12Rik, 1110038F14Rik, 1110059E24Rik, 1500004A13Rik, 1600023N17Rik, 1700001G11Rik, 1700020N18Rik, 1700028I16Rik, 1700054A03Rik, 1700101I11Rik, 1700120C14Rik, 1810021B22Rik, 1810030O07Rik, 1810044D09Rik, 2310001H17Rik, 2310009B15Rik, 2310030G06Rik, 2410004B18Rik, 2410006H16Rik, 2500004C02Rik, 2610016A17Rik, 2610035D17Rik, 2610306M01Rik, 2610318N02Rik,
2810408I11Rik, 2810429I04Rik, 2900097C17RIK, 3010001F23Rik, 3110001I22RIK, 4632428C04Rik, 4921524J17Rik, 4921536K21Rik, 4930444P10Rik, 4930452N14Rik, 4930455B14Rik, 4930509E16Rik, 4930555B11Rik, 4931408D14Rik, 4933404O12Rik, 4933405D12Rik, 4933408J17Rik, 5330434G04Rik, 5530601H04Rik, 5730405O15Rik, 5730522E02Rik, 6530402F18Rik, 9130401M01Rik, 9330175M20Rik, 9530080O11Rik,
9530082P21Rik, A330023F24Rik, A330041J22Rik, A330076H08Rik, A430033K04Rik, A430035B10Rik, A930001C03Rik, A930007I19Rik, AA388235, AA543186, Abca1, Abca8b, Abca9, Abcb6, Abraxas1, Abt1, Abtb2, Acad11, Acad8, Acadm, Acads, Acap3, Acat3, Aco1, Acot1,
Acot2, Acot4, Acot8, Acox1, Acox3, Acsf2, Actr5, Acyp2, Ada, Adam18, Adamts15, Adamts17, Adamtsl1, Adamtsl4, Adap2, Adcy7, Adcy9, Adgrg6, Adgrl3, Adgrv1, Adra1b, ADSS, Afg1l, Agbl3, Agbl4,
Agfg2, Ago1, Agtr1a, AI317395, AI429214, AI464131, Aif1l, Aimp1, Ajuba, AK129341, Akap12, Akap6, Akap8, Akip1, Akr1e1, Aldh16a1, Aldh1l1, Aldh2, Aldh3a2, Aldh6a1, Aldh9a1, Alg11, Alg14, Alg9, Alkbh5,
Alox12, Alpk1, Mak, Alyref2, Amdhd1, Amer1, Amt, Anapc10, Ankef1, Ankrd10, Ankrd45, Ankrd54, Ano2, Ano3, Antkmt, Antxr1, Antxr2, Anxa2, Dao, Ap1g2, Ap1m2, Ap3b2, Ap3m1, Ap5b1, Apaf1,
Apba2, Apex1, Hap1, Aph1c, Apln, Apobec1, Aptx, Aqp6, Arf2, Por, Arhgap11a, Arhgap28, Arhgap29, Arhgap31, Arhgap35, Arhgap42, Arhgdig, Arl10, Arl3, Arl6ip4, Arl6ip5, Armc10, Armc2, Armcx4, Armcx6, Arpc3,
Arpin, Arsj, Dok1, Asap1, Asb1, Aste1, Atat1, Atcay, Atf6, Atf7ip, Atf7ip2, Atg101, Atg4c, Atic, Atm, Atoh7, Atox1, Atp2c1, Atp5mj, Atp6v0b, Atp6v1a, Atp6v1e1, Atp6v1h, Atp7a, Atp8a2,
Atp8b5, Atxn1, Atxn10, Atxn7l2, AU019823, AV051173, Azin1, B130024G19Rik, B230119M05Rik, B230208H11Rik, B2m, B3glct, B4galnt3, B4galt7, Babam2, Bad, Baiap2, Baiap2l1, Bambi, Baz2b, Bbs12, Bbs2, Bbs4, BC003331, BC005561,
BC016579, BC017158, BC029722, BC031181, BC051628, BC053749, Bcar3, Bckdha, Bcl11a, Bcl2l1, Bco2, Bdp1, Bet1, Bicdl2, Bloc1s1, Bmp7, Bmpr1b, Bms1, Bnc2, Bola2, Borcs8, Bpgm, Brca2, Brd9, Brme1,
Bsdc1, Bspry, Bst2, Btbd2, Btd, Btn2a2, Bub1, C130060C02Rik, C1qtnf12, C1qtnf2, C2cd4c, C2cd5, C330013E15Rik, C87436, Ca11, Ca12, Ca13, Ca5b, Cabp7, Cacna1h, Cacnb3, Cacng2, Calcrl, Calhm5, Caln1,
Camsap3, Camta2, Cand2, Capns1, Carf, Carhsp1, Carinh, Casp3, Castor2, Cav2, Cbr3, Cbx5, Ccdc110, Ccdc112, Ccdc117, Ccdc138, Ccdc160, Ccdc191, Ccdc51, Ccdc86, Ccdc88a, Ccdc92, Ccdc97, Cchcr1, Cckbr,
Ccnh, Ccnt1, Ccs, Cd274, Cd46, Cd55, Cd59a, Cda, Cdc14a, Cdc20, Cdc25a, Cdc25b, Cdc37, Cdca7l, Cdh12, Cdk1, Cdk18, Cdk2, Cdk20, Cdk7, Cdkal1, Cdyl2, Celf2, Cenpk, Cenpm,
Cenpt, Cenpw, Cep112, Cep15, Cep162, Cep192, Cep20, Cep41, Cetn2, Cetn3, Cfap119, Cfap210, Cfap263, Cfap299, Cfap300, Cfap36, Cfap43, Cfap65, Cfap69, Cfap91, Cfdp1, Cggbp1, Cgrrf1, Chac1, Chac2,
Chaserr, Chchd1, Chchd3, Chd1l, Chdh, Chlsn, Chrm2, Chrm3, Chrnb4, Chst1, Chst3, Chsy3, Churc1, Cib2, Cibar1, Cirbp, Cited1, Clcn6, Cldn1, Cldn34c1, Clec2d, Clic4, Clip3, Clpx, Clspn,
Cmss1, Cnn3, Cnot9, Cnpy4, Cntn1, Cog7, Coil, Col12a1, Col16a1, Col1a2, Col24a1, Col27a1, Col4a3, Col4a4, Colec12, Commd1, Commd2, Comtd1, Copb2, Copg2, Coro7, Cox11, Cox16, Coxfa4l3, Cpap,
Cped1, Cpne3, Cpox, Cpped1, Crat, Crcp, Creb3l2, Crnde, Crtc1, Cryl1, Cs, Cse1l, Cstf2, Cstpp1, Ctc1, Cth, Ctso, Ctsz, Cttn, Ctu1, Cul2, Cwc22, Cwf19l1, Cwf19l2, Cxcl10,
Cxcr4, Cyb561d1, Cyb5d2, Cyb5r3, Cyfip1, Cyp27a1, Cyp2d22, Cyp46a1, Cyp4f13, Cyp4f16, Cyp4x1, Cyp51, Cyren, Cyyr1, D130017N08Rik, D330041H03Rik, D330050G23Rik, D430020J02Rik, D630003M21Rik, D630023F18Rik, D630041G03Rik, Daw1, Dbndd2, Dcaf1, Dcaf12l2,
Dclk1, Dclk2, Dcps, Dcun1d2, Ddb1, Ddit3, Ddit4, Ddx46, Ddx52, Ddx54, Ddx60, Degs1, Dennd4a, Depdc1a, Deptor, Dera, Dffa, Dgat1, Dgkb, Dglucy, Dhrs11, Dhtkd1, Hrh2, Dhx30, Dhx33,
Dhx9, Diaph3, Dio1, Dlat, Dlgap5, Dll1, Dmac2, Dmac2l, Dmap1, Dmtn, Dnai2, Dnaja2, Dnajb4, Dnajb6, Dnajc10, Dnajc15, Dnajc16, Dok6, Dolk, Dph6, Dpp3, Dpp6, Dpp7, Dpyd, Drc1,
Drc2, Drd1, Dsel, Dtx4, Duoxa2, Dusp10, Dusp16, Dusp2, Dvl2, Dydc1, Dym, Dync2i1, E130112N10Rik, E130114P18Rik, E2f6, E2f7, E2f8, Eaf2, Ebag9, Ech1, Eci2, Eda, Edc3, Edc4, Ednra,
Eed, Eef1akmt2, Eef1d, Efcab12, Efhb, Efhc2, Efhd1, Efl1, Egfem1, Ehhadh, Eid2, Eid3, Eif1a, Eif2b1, Eif2s3x, Eif3c, Eif3k, Eif3m, Eif5a, Elac2, Elapor2, Elf4, Ell3, Elmo1, Eln,
Eloc, Emc9, Endod1, Enkd1, Enox2, Entrep3, Epha2, Epha3, Epha4, Ephb1, Ephx1, Ephx2, Epn2, Eps15l1, Ercc5, Ercc6, Ergic2, Eri3, Erlec1, Ermn, Esam, Espl1, Esr2, Etaa1, Etfb,
Etfbkmt, Ethe1, Etnk2, Evc, Exoc5, Exosc2, Exosc3, Exosc8, Extl1, Eya4, F2rl1, F8a, Faap100, Faap24, Fadd, Fads2, Fam110c, Fam110d, Fam13a, Fam161b, Fam163b, Fam168a, Fam174c, Fam184b, Fam228b,
Fam3a, Fam72a, Fancf, Far2, Farsb, Fasn, Fbln7, Fbn2, Fbxl15, Fbxl17, Fbxl21, Fbxl3, Fbxo25, Fbxo44, Fbxo48, Fbxo8, Fbxw9, Fchsd1, Fchsd2, Fgfr4, Fibin, Fig4, Firre, Fkbp7, Fkbpl,
Flcn, Flt3, Flt3l, Fmnl3, Fmr1os, Fosl1, Foxo4, Foxp2, Foxred1, Frmd8, Fsd1, Fut1, FUT10, Fv1, Fzd1, Fzd2, G6pdx, Gabpa, Gabpb2, Gabra2, Gabre, Galc, Galk2, Galnt14, Galnt15,
Galnt18, Galnt3, Ganc, Gapdh, Gatm, Gba1, Gca, Gch1, Gdap2, Rgs16, Gem, Gemin6, Gemin7, Gemin8, Gfod2, Gfra2, Gfus, Ggnbp1, Ghdc, Ghr, Ginm1, Gins1, Gins3, Gk5, Glb1,
Gli2, Glipr2, Glmn, Glod4, Glrx2, Glt1d1, Gm10433, Gm11110, Gm13031, Gm13293, Gm13446, Gm14169, Gm14322, Gm14325, Gm16576, Gm16596, Gm16845, Gm16861, Gm16894, Gm20063, Gm20257, Gm20754, Gm266, Gm2897, Gm6938,
Gmppb, Gnb4, Gng11, Gng7, Gng8, Gnptab, Golga1, Golim4, Gosr1, Gpalpp1, Gpatch2, Gpc6, Gphr, Gpr108, Gpr155, Gpr156, Gpr157, Gpr165, Gpr22, Gpr68, Gprasp3, Gprc5c, Gpsm2, Gpx8, Grb14,
Gripap1, Gsdmd, Gsn, Gsta4, Gstcd, Gstm1, Gsto2, Gstp1, Gtf2a1, Gtf2f1, Gtf2f2, Gtf2h2, Gtf2h4, Gtf3c3, Gtf3c6, Gtpbp4, Gusb, H1f1, H1f3, H2-Ab1, H2-K1, H2-M3, H2-Q4, H2-T11-ps, H2-T22,
H2ac21, H2ac22, H2ac25, H2ac4, H2ac6, H2ac8, H2ax, H2bc11, H2bc12, H2bc13, H2bc14, H2bc15, H3c11, H3c4, H3c6, H3c8, H4c14, H4c2, H4c4, H4c6, H4c8, Hacd4, Hadh, Haghl, Has2,
Haus3, Haus6, Haus8, Hbq1a, Hbq1b, Hcfc1r1, Hcn3, Hcn4, Hdac11, Hddc3, Heatr3, Hebp2, Henmt1, Herc3, Hfm1, Hic1, Hif3a, Hint3, Hk2, Hmox1, Hnrnpab, Hopx, Hoxd1, Hps1, Hps5,
Hsbp1, Hsd11b2, Hsd17b7, Hsp90b1, Hspa4l, Hspa8, Hspg2, Htr4, Htr5a, Htra1, Hus1, Hyal2, Hydin, Hykk, Idh1, Idh3a, Idh3g, Idi1, Ifi30, Ifi44l, Ift22, Ift43, Ift56, Ift57, Ift81,
Iftap, Igfbp2, Igfbp7, Igsf10, Ikzf3, Il10ra, Il10rb, Il17rb, Il20ra, Il4i1b, Il6ra, Il7, Ildr1, Ilf2, Inafm1, Inava, Ing4, Ino80b, Ino80c, Ino80dos, Inpp1, Inpp5b, Inpp5f, Insl6, Insyn2b,
Ints1, Ip6k2, Ipo11, Ipo7, Iqch, Iqgap3, Irak1bp1, Irak4, Irf9, Isoc2a, Itfg1, Itfg2, Itga1, Itga9, Itm2a, Itpa, Itpk1, Itpripl1, Jam2, Jazf1, Jpt1, Kank1, Kank4, Kansl2, Kat5,
Katnal2, Kbtbd12, Kbtbd4, Kbtbd6, Kbtbd7, Kcnab3, Kcng4, Kcnj11, Kcnj8, Kcnj9, Kcnk5, Kcnk9, Kcnmb4, Kcnq5, Kcnt2, Kctd16, Kdm5b, Kidins220, Kif13b, Kif21b, Kif22, Kif24, Kif6, Kifc1, Sco1,
Klf13, Klf2, Klf5, Klhdc8a, Klhl20, Klhl4, Klrg2, Kremen2, Ky, Kyat3, L3mbtl1, L3mbtl4, Lama3, Lamtor2, Ldaf1, Ldb2, Ldhd, Dld, Lemd2, Letm2, Lig4, Lims2, Lin7b, Lingo4, Lipa, Tbx1, Litaf,
Lmtk2, Lmtk3, Lpar1, Lrat, Lratd1, Lrch2, Lrfn3, Lrfn4, Lrguk, Lrp2, Lrpap1, Lrpprc, Lrrc14, Lrrc15, Lrrc63, Lrrc8e, Lrriq1, Lrrtm2, Lsm10, Lss, LTO1, Ltv1, Lxn, Ly75, Lynx1,
Lyrm2, Mad2l1, Maea, Maff, Mafk, Magi2, Magoh, Mak16, Malt1, Man2b2, Man2c1, Mansc1, Maob, Map1s, Map2k1, Map2k3os, Mapk1ip1l, Mapk6, Marchf10, Masp1, Matcap2, Matk, Matn3, Mblac1, Mbnl3,
Mc5r, Mcf2, Mchr1, Mcm3, Mcm6, Mcmbp, Mcmdc2, Mcrip2, Mctp1, Mcts1, Mcts2, Mdm4, Mecom, Med11, Med12l, Med17, Med20, Med4, Megf10, Megf8, Megf9, Metrnl, Mettl13, Mettl15, Mettl18,
Mettl6, Mettl9, Mfap1a, Mfap1b, Mfn2, Mgme1, Mgst3, Miat, Mib1, Micu1, Mien1, Minar2, Minpp1, Mir100hg, Mir1932, Mir330, Mir344g, Mir5100, Mir5103, Mir5135, Mir707, Mir713, Mir762, Mir9-2, Mir99ahg,
Mirlet7i, Mix23, Mkks, Mkrn3, Mks1, Mlkl, Mlst8, Mlxipl, Mmgt1, Mmp28, Mok, Mospd3, Mpi, Mpp7, Mppe1, Mpv17l, Mpv17l2, Mpzl3, Mr1, Mrap2, Mrc2, Mre11a, Mrm1, Mrpl15, Mrpl16,
Mrpl19, Mrpl32, Mrpl33, Mrpl42, Mrpl48, Mrpl55, Mrpl9, Mrps18c, Mrps5, Mrps7, Mms19, Msh2, Msl3l2, Msmo1, Msrb3, Mterf4, Mtnap1, Mtrex, Mtrf1, Mturn, Mtx3, Mvb12a, Myadm, Myadml2, Mycbpap,
Myl6, Myo16, Myo1e, Myo5a, Myo5b, Myof, Naa16, Naca, Nadsyn1, Naga, Nalf1, Nap1l3, Napa, Napepld, Napg, Nat8f1, Nat8f4, Naxe, Nbeal2, Nck1, Nckap5l, Ndc1, Drg1, Ndrg1, Ndrg4, Ndufa1,
Ndufaf1, Ndufb6, Ndufs4, Necab1, Necab2, Nek1, Nek8, Nell1, Nemf, Nemp1, Nemp2, Nfatc2ip, Nfkbid, Nhej1, Nhsl1, Nid2, Nipal2, Nipal3, Nipsnap1, Nit1, Nkapl, Nkiras2, Nkx2-2os, Nkx3-1, Nme5,
Nme6, Nmnat1, Nmnat2, Nmral1, Nmrk1, Nmt2, Nnat, Noazfp, Noc4l, Noct, Nod1, Nol10, Nol3, Nop58, Npl, Nprl3, Nptx2, Npy, Nqo1, Nr1h2, Nr1h3, Nr1h4, Tec, Nrarp, Nrdc,
Nrde2, Nrg1, Nrros, Nrxn1, Nsfl1c, Nsun3, Nsun6, Nt5c2, Nt5dc1, Ntaq1, Ntsr1, Nubp2, Nudcd3, Nudt13, Nudt14, Nudt5, Nup58, Nup62, Nusap1, Nvl, Nynrin, Oaf, Obi1, Odad4, Odf2l,
Ogdhl, Ogfod3, Omg, Nrp, Id3, Orc6, Osbpl7, Otof, Otud5, Otx2os1, Oxct2b, P2ry1, P3h2, P4ha3, Pa2g4, Pabir2, Pabpc4, Pabpc4l, Pacc1, Pacrgl, Paf1, Pafah1b3, Paip1, Paip2, Pak1ip1,
Pak2, Pak3, Pak6, Pakap, Paqr4, Parm1, Parp1, Parp11, Parp14, Parp2, Parp4, Parpbp, Pawr, Pax3, Paxbp1, Pbdc1, Pbk, Pbld2, Pcbd1, Pcdh19, Pcdha10, Pcdha12, Pcdha3, Pcdha4, Pcdha4b,
Pcdha5, Pcdha6, Pcdha9, Pcdhac1, Pcdhb15, Pcdhb2, Pcdhb22, Pcdhb4, Pcdhga2, Pcdhga4, Pcdhga5, Pcdhga7, Pcdhgb1, Pcdhgb2, Pcdhgb4, Pcdhgb5, Pcdhgb7, Pcdhgb8, Pced1b, Pcmt1, Pcmtd2, Pcolce2, Pcp4l1, Pdcd2l, Pdcl3,
Pde1b, Pde7b, Pde8b, Pdha1, Pdik1l, Pdk4, Pdzd11, Peak1, Pepd, Pex11a, Pex14, Pex6, Pfdn1, Pfkp, Pfn3, Pfn4, Pggt1b, Pgpep1l, Phax, Phf13, Phf7, Phka2, Phldb2, Phpt1, Phtf1,
Pi4kb, Pick1, Pif1, Pigo, Pih1d1, Pih1d2, Pik3c3, Pik3r4, Pkhd1l1, Pkia, Pkp2, Pla2g15, Plag1, Plek2, Plekhg6, Plekhh3, Plin2, Plin3, Plk2, Plpp7, Plscr3, Pm20d2, Pmaip1, Pmf1, Pms1,
Pnkp, Pnma8a, Pnp2, Pnpla2, Pnrc2, Pofut4, Poglut2, Pola1, Polg2, Polq, Rpa2, Polr2f, Polr2i, Polr3b, Polr3c, Polr3gl, Pom121l2, Pomt2, Pop5, Pou3f4, Pou4f3, Ppcs, Ppic, Ppie, Ppm1e,
Ppme1, Ppp1r35, Ppp1r42, Ppp1r8, Ppp2r5e, Ppp4c, Ppp4r1l-ps, Pramel12, Prc1, Prdm16, Prelid2, Prelid3b, Prickle2, Prim1, Prima1, Prkag2, Prkcsh, Pkd2, Prkg1, Prkra, Prmt7, Proc, Procr, Prok2, Prorp,
Prpf18, Prpf3, Prpf39, Prps2, Prpsap2, Prr13, Prr14l, Prr15, Prrg4, Prrt3, Prrt4, Prtg, Prxl2a, Prxl2b, Psma5, Psmd12, Psmd4, Psmd6, Psme1, Psmg3, Pspc1, Tep1, Pgf, Ptgis, Ptgs2,
Ptpn18, Ptpn21, Ptpn3, Ptpra, Ptprf, Lars1, Pts, Pvalb, Pvr, Pxmp2, Pxmp4, Pycr1, Pygb, Pygo2, Pyroxd1, Qsox2, Rab18, Rab1b, Rab20, Rab26, Rab27a, Rab29, Rab37, Rab39b, Rab3b, Rab42,
Rab9b, Racgap1, Rad18, Rad23a, Rad51ap1, Rad51d, Rag1, Rai2, Ralgapa1, Raly, Ramp3, Rap2c, Rasa2, Rasl10a, Rasl11b, Rbak, Rbck1, Rbm10, Rbm11, Rbm12b1, Rbm15b, Rbm18, Rbm22, Rbsn, Rccd1,
Rcn3, Rcsd1, Rdh11, Rdh12, Reno1, Rfc3, Rhpn1, Rigi, Rilpl2, Rint1, Riok3, Rnaseh2a, Rnf113a1, Rnf141, Zfp36, Rnf181, Rnf5, Rnh1, Rorc, Rp2, Rp9, Rpe, Rpgrip1l, Rpl34, Rpl34-ps1, Rpl35a,
Rpl4, Rpn2, Rpp40, Rps19bp1, Rps20, Rps6ka5, Rps6kb2, Rps9, Rpusd3, Rrp12, Rrp1b, Rrp36, Rsbn1, Rsl1, Rsph3b, Rsph4a, Rsph9, Rspo2, Rsrp1, Rsu1, Rtcb, Rtkn2, Rtl8a, Rtn1, Rtp4,
Rubcnl, Runx1t1, Rwdd3, S100a13, Saal1, Sack1d, Sash1, Sbds, Sbno1, Sbspon, Scaf8, Scand1, Scara3, Scarb1, Scg2, Scin, Scml2, Scn3b, Scn9a, Sco2, Scrn2, Scyl2, Sdc2, Sec11a, Sec13,
Sec14l2, Sec14l5, Sec22b, Sec24c, Sec24d, Sec61a2, Sec61g, Sec62, Selenbp1, Selenow, Senp1, Serpinb6b, Serpinb9, Serpine1, Serpine2, Sertm1, Sesn1, Setdb1, Sf3a3, Sf3b6, Sfr1, Sgip1, Sgo2b, Sh3bgr, Sh3pxd2a,
Shcbp1, Shcbp1l, Shfl, Shisa5, Shisa9, Shisal2b, Shkbp1, Shmt2, Shoc2, Shq1, Shroom3, Siah2, Sigmar1, Sipa1, Sirt3, Skic8, Slbp, Slc10a7, Slc12a7, Slc16a12, Slc16a6, Slc17a6, Slc19a3, Slc1a1, Slc22a4,
Slc22a5, Slc25a14, Slc25a17, Slc25a27, Slc25a43, Slc25a53, Slc26a11, Slc29a3, Slc2a10, Slc35b2, Slc35e2, Slc35f2, Nat2, Slc38a7, Slc39a1, Slc39a6, Slc41a1, Slc41a2, Slc47a2, Slc52a2, Slc60a2-ps2, Slc68a2, Slc6a20a, Slc7a14, Slc7a4,
Slc9b2, Slc9d1, Slfn9, Slitrk3, Smarcad1, Smc1b, Smc2, Smc6, Smim10l2a, Smim11, Smim13, Smim18, Smim26, Smim43, Smim7, Smim8, Smkr1-ps, Smpdl3b, Smtnl2, Smug1, Smyd3, Snai1, Snap47, Snapc2, Snapc4,
Snapin, Sned1, Snhg10, Snhg17, Snhg4, Snhg6, Snhg7, Snord104, Snord49b, Snord58b, Snrnp27, Snrnp35, Snrnp70, Snta1, Snx17, Snx2, Snx32, Snx4, Snx8, Sorbs2, Sorcs2, Sox17, Sox1ot, Sox4, Spag1,
Spag6, Spata17, Spata24, Spata7, Spc24, Spc25, Spef1, Spef1l, Spef2, Spint2, Spmap2l, Spock2, Sppl2a, Sprn, Spry4, Spryd4, Sqle, Srbd1, Srebf1, Srek1ip1, Srfbp1, Srgap1, Srms, Srp72, Srprb,
Srxn1, Ssh1, Ssh2, Ssh3, Ssr3, St13, St3gal6, St6galnac4, St7, Stambpl1, Stamos, Stard4, Stard5, Stard6, Stat2, Stk26, Stk35os1, Stk38, Stk4, Stmn2, Stpg2, Stx5a, STXBP3A, Sub1, Sugp2,
Sumf1, Supt20, Surf1, Surf2, Surf6, Sv2a, Syn1, Syne4, Synpo2, Syt10, Syt14, Taco1, Taf1b, Tagln3, Tap1, Tbc1d13, Tbc1d23, Tbc1d30, Tbca, Tbcb, Tbce, Tbl3, Tceal6, Tcn2, Tcta,
Tctn3, Tdrkh, Tead4, Tefm, Polk, Tent5b, Tert, Tes, Tesk1, Tesk2, Tex26, Tfb1m, Tfpt, Tgfbrap1, Tgm2, Tgoln1, Thap3, Thoc6, Thrsp, Tial1, Tiam2, Ticam1, Timm17b, Timm22, Timm29,
Timm9, Tjp1, Tlcd4, Tlcd5, Tlr2, Tm6sf1, Tm7sf2, Tmbim4, Tmcc2, Tmco4, Tmed4, Tmem116, Tmem121b, Tmem125, Tmem126b, Tmem129, Tmem132b, Tmem14a, Tmem154, Tmem158, Tmem196, Tmem204, Tmem208, Tmem220, Tmem237,
Tmem25, Tmem43, Tmem50a, Tmem50b, Tmem74, Tmsb15b2, Tmub1, Tmx1, Tnc, Tnfaip3, Tnfaip6, Tnfrsf13c, Tnfrsf21, Tnfrsf23, Tnip2, Tnrc6c, Tns3, Toe1, Tom1l1, Tomm34, Tomm6, Tonsl, Top2a, Top2b, Tpcn1,
Tpcn2, Tpd52l2, Tpm4, Tradd, Traf5, Trak1, Trappc3, Trdmt1, Trex1, Trf, Triap1, Trib1, Trim14, Trim25, Trim27, Trim28, Triqk, Trmo, Trmt10a, Trmt2b, Trmt44, Trp53bp1, Trpm3, Trps1, Trub2,
Tsc1, Tsn, Tspan2, Tspan31, Tspyl2, Ttc12, Ttc39c, Ttf2, Ttll7, Tuba1a, Tuba1c, Tuba8, Tubb2a, Tvp23b, Twf1, Txndc12, Txndc17, Uap1l1, Uba2, Uba6, Ubc, Ube2a, Ube2e1, Ube2l6, Ube2t,
Ube3d, Ubfd1, Ubiad1, Ubxn4, Uckl1, Ufsp2, Ulk1, Umps, Unc119, Unc13b, Unc79, Upb1, Upp1, Uqcc1, Urod, Usp3, Usp37, Usp40, Utp15, Uvrag, Vamp3, Vat1, Vat1l, Vcf2, Vcpip1,
Vdr, Vezt, Vgf, Vgll2, Vgll4, Vma22, Vps13c, Vps37c, Vps39, Vps53, Vrk3, Vta1, Vwa1, Vwa5a, Vwa7, Wasf2, Wasf3, Wbp2, Wdr17, Wdr31, Wdr45, Wdr46, Wdr55, Wdr62, Wdr70,
Wdr91, Wdtc1, Whamm, Wnk1, Xaf1, Xbp1, Xkr8, Xpa, Xpo1, Xpo5, Xrcc2, Rad51, Xrn2, Yju2, Yju2b, Ypel4, Ythdc1, Ythdc2, Zbtb21, Zbtb43, Zbtb8b, Zc3h11a, Zc3h12a, Zc3h12b, Zc3h8, Zc3hav1l,
Zcchc10, Zcchc24, Zdhhc1, Zdhhc20, Zfp1008, Zfp108, Zfp109, Zfp111, Zfp113, Zfp114, Zfp120, Zfp13, Zfp133-ps, Zfp182, Zfp184, Zfp185, Zfp229, Zfp248, Pex1, Zfp28, Zfp286, Zfp335, Zfp354a, Zfp385a, Zfp389,
Zfp408, Zfp410, Zfp426, Zfp429, Zfp446, Zfp454, Zfp456, Zfp458, Zfp459, Zfp472, Zfp473, Zfp488, Zfp551, Zfp563, Zfp572, Zfp575, Zfp595, Zfp599, Zfp607a, Zfp61, Zfp619, Zfp644, Zfp65, Zfp677, Zfp688,
Zfp729a, Zfp738, Zfp748, Zfp760, Zfp764l1, Zfp770, Zfp773, Zfp780b, Zfp799, Zfp85, Zfp850, Zfp867, Zfp868, Zfp871, Zfp872, Zfp873, Zfp9, Zfp92, Zfp933, Zfp935, Zfp938, Zfp939, Zfp940, Zfp953, Zfp963,
Zfp964, Zfp974, Zfp994, Zfpl1, Zfr, Zfyve1, Zic3, Zim1, Zkscan16, Zkscan17, Zkscan3, Zmat2, Zmynd15, Zng1, Znrd2, Zswim9, Zwint
